Gene list: Abnormal Bone Marrow Morphology MP:0002397
Species: Mus musculus
Database: Enrichr library MGI Mammalian Phenotype Level 4 2024
Set type: genes associated with a phenotype
Resource: http://www.informatics.jax.org/

Genes (36):
Ank1 Arid4a Ccne1 Cebpe Chst3 Clcn7 Col10a1 Crh Csf1 Csf1r Cxcr2 Dab1 Ebf1 Fgf2 Flt3 Gata1 Hspg2 Id1 Lep Mgat5b Atr Ncor2 Nfkb2 Pi16 Pparg
Prkab1 Sgpl1 Siah2 Spi1 Spta1 Src Stim1 Tnfsf11 Tns3 Unc93b1 Zfp467
